Organism: Homo sapiens
Source: Probes & Drugs

Targets (27):
- CYP2D6 (cytochrome P450 family 2 subfamily D member 6 (gene/pseudogene)): biochemical pActivity 5.1
- BLM (BLM RecQ like helicase): biochemical pActivity 4.3
- L3MBTL1 (L3MBTL histone methyl-lysine binding protein 1): biochemical pActivity 4.45
- ALDH1A1 (aldehyde dehydrogenase 1 family member A1): biochemical pActivity 4.6
- PTGS1 (prostaglandin-endoperoxide synthase 1): cellular pActivity 5.7
- HSD17B10 (hydroxysteroid 17-beta dehydrogenase 10): biochemical pActivity 4.4
- PMP22 (peripheral myelin protein 22): biochemical pActivity 5.87
- TP53 (tumor protein p53): biochemical pActivity 4.5
- CYP2C19 (cytochrome P450 family 2 subfamily C member 19): biochemical pActivity 5.3
- MAPK1 (mitogen-activated protein kinase 1): biochemical pActivity 4.5
- MAPT (microtubule associated protein tau): biochemical pActivity 4.85
- NPC1 (NPC intracellular cholesterol transporter 1): biochemical pActivity 4.64
- CYSLTR1 (cysteinyl leukotriene receptor 1): antagonist; biochemical pActivity 7.64
- LMNA (lamin A/C): biochemical pActivity 4.95
- TSHR (thyroid stimulating hormone receptor): biochemical pActivity 4.5
- CYP3A4 (cytochrome P450 family 3 subfamily A member 4): biochemical pActivity 5.8
- THPO (thrombopoietin): biochemical pActivity 5.0
- FFP: biochemical pActivity 4.25
- ALOX5 (arachidonate 5-lipoxygenase): cellular pActivity 5.0
- CYP2C9 (cytochrome P450 family 2 subfamily C member 9): biochemical pActivity 5.1
- KDM4E (lysine demethylase 4E): biochemical pActivity 4.45
- CYP1A2 (cytochrome P450 family 1 subfamily A member 2): biochemical pActivity 6.0
- KMT2A (lysine methyltransferase 2A): biochemical pActivity 4.9
- PTGS2 (prostaglandin-endoperoxide synthase 2): cellular pActivity 5.7
- HIF1A (hypoxia inducible factor 1 subunit alpha): biochemical pActivity 4.5
- MEN1 (menin 1): biochemical pActivity 4.9
- LEF: biochemical pActivity 4.8

Compound: SR-2640
